GO term: positive regulation of feeding behavior
Species: Homo sapiens
Database: Gene Ontology annotations
Description: Any process that activates or increases the frequency, rate or extent of feeding behavior.
Identifier: GO:2000253
Synonyms: positive regulation of behavioral response to food; positive regulation of behavioural response to food; positive regulation of feeding behaviour
Parent terms: is a positive regulation of behavior; is a regulation of feeding behavior
Regulates: positively regulates feeding behavior
Child terms with annotated genes: positive regulation of eating behavior (6)
Aspect: biological process
Evidence codes: IBA biological aspect of ancestor; IDA direct assay; IEA electronic annotation; ISS sequence or structural similarity

Genes annotated directly (7):
- INSL5 (insulin like 5): involved in, IBA
- AGRP (agouti related neuropeptide): involved in, IBA; IEA
- NR4A3 (nuclear receptor subfamily 4 group A member 3): involved in, ISS; IEA
- CFAP20 (cilia and flagella associated protein 20): involved in, IDA PMID:20118210
- MC1R (melanocortin 1 receptor): involved in, IEA
- GHRL (ghrelin and obestatin prepropeptide): involved in, IEA
- SGIP1 (SH3GL interacting endocytic adaptor 1): involved in, ISS

Further genes annotated to more specific terms (5):
GHSR NPY NPY1R OPN3 OPRK1
